Organism: Sus scrofa
Source: Gene Ontology annotations
Aspect: biological process
Evidence codes: IBA biological aspect of ancestor; IEA electronic annotation; ISS sequence or structural similarity

Genes annotated directly (4):
- FIS1: involved in, IEA; IBA
- MUL1: involved in, IEA
- MFF: involved in, IEA
- UCP2 (uncoupling protein 2): involved in, IEA; ISS

Genes annotated directly: involved in, IBA; IEA (6):
- MTFR1L
- GDAP1 (ganglioside induced differentiation associated protein 1)
- MTFR1
- MTFP1
- MTFR2
- FGD4 (FYVE, RhoGEF and PH domain containing 4)

Further genes annotated to more specific terms (1):
- SLC25A46 (solute carrier family 25 member 46)

GO term: mitochondrial fission
The division of a mitochondrion within a cell to form two or more separate mitochondrial compartments.
Identifier: GO:0000266
Synonyms: mitochondrial division
Parent terms: is a mitochondrion organization; is a organelle fission
Child terms with annotated genes: mitochondrial membrane fission (2)
